# ATP export

Organism: Xenopus tropicalis
Source: Gene Ontology annotations
Aspect: biological process
Evidence codes: IEA electronic annotation

The directed movement of ATP out of a cell or organelle.

Genes annotated directly: acts upstream of or within, IEA (7):
- calhm4 (calcium homeostasis modulator family member 4)
- calhm1 (calcium homeostasis modulator 1)
- calhm3 (calcium homeostasis modulator 3)
- calhm2 (calcium homeostasis modulator 2)
- slc17a9 (solute carrier family 17 member 9)
- calhm5 (calcium homeostasis modulator family member 5)
- calhm6 (calcium homeostasis modulator family member 6)

Identifier: GO:1904669
Parent terms: is a ATP transport
